Organism: Homo sapiens
Source: miEAA, miRPathDB GO Molecular function mature

microRNAs (2):
hsa-miR-199a-5p, hsa-miR-148a-3p

microRNA set: amyloid-beta binding
